Organism: Drosophila melanogaster
Source: FlyEnrichr library GO Cellular Component 2018
Set type: genes annotated to a Gene Ontology cellular component

Genes (10):
- Hira (hira)
- mh (maternal haploid)
- mio (missing oocyte)
- ord (orientation disruptor)
- SMC6 (Structural maintenance of chromosomes 6)
- Trf2 (TATA box binding protein-related factor 2)
- wcd (wicked)
- wuho (wuho)
- XNP (XNP)
- yem (yemanuclein)

Gene list: female germ cell nucleus (GO:0001674)
